CATSPERD (Homo sapiens): relations recorded in curated interaction databases

CATSPERD interacts with BACE2 (IntAct) [PMID 32814053]; GET4 (BioGRID) [PMID 33961781]; HLCS (IntAct/BioGRID) [PMID 28514442, 33961781]; KLK6 (IntAct) [PMID 32814053]; LNX1 (IntAct/BioGRID) [PMID 25416956].